rhabdoid tumor predisposition syndrome 2
Danio rerio, Alliance of Genome Resources disease annotations

A rhabdoid tumor predisposition syndrome that has material basis in heterozygous germline mutation in the SMARCA4 gene on chromosome 19p13.

Identifier: DOID:0060997
Synonyms: RTPS2
Parent terms: is a rhabdoid tumor predisposition syndrome
Evidence codes: IEA electronic annotation

Associated genes (1):
- smarca4a (SWI/SNF related BAF chromatin remodeling complex subunit ATPase 4a): implicated via orthology, IEA based on SMARCA4 (Hsa)
